Organism: Homo sapiens
Source: DSigDB
Evidence: approved drug, PubChem bioassay activity

Targets (4):
- AR (androgen receptor): Potency 3.378 uM; Ratio Potency (uM) 3.64749 uM; AR Potency (uM) 8.7418 uM
- TDP1 (tyrosyl-DNA phosphodiesterase 1): Potency 2.3715 uM
- TP53 (tumor protein p53): Potency 2.6603 uM; Ratio Potency (uM) 5.01111 uM
- ESR1 (estrogen receptor 1): Potency 11.8832 uM; ER Potency (uM) 19.5704 uM

Compound: Irinotecan hydrochloride
